# 2-(3-amino-3-carboxypropyl)histidine synthase activity

Organism: Arabidopsis thaliana
Source: Gene Ontology annotations
Aspect: molecular function
Evidence codes: IEA electronic annotation; IMP mutant phenotype

Catalysis of the reaction S-adenosyl-L-methionine + L-histidine-[translation elongation factor 2] = S-methyl-5-thioadenosine + 2-[(3S)-3-amino-3-carboxypropyl]-L-histidine-[translation elongation factor 2].

Genes annotated directly (2):
- AT5G62030 (diphthamide synthesis DPH2 family protein): enables, IMP PMID:35817801; IEA
- AT3G59630 (diphthamide synthesis DPH2 family protein): enables, IEA

Identifier: GO:0090560
Parent terms: is a transferase activity, transferring alkyl or aryl (other than methyl) groups
